Organism: Homo sapiens
Source: miEAA, GO Annotations indirect mature

microRNAs (574):
hsa-let-7a-3p, hsa-let-7a-5p, hsa-let-7b-3p, hsa-let-7b-5p, hsa-let-7c-5p, hsa-let-7d-5p, hsa-let-7e-5p, hsa-let-7f-1-3p, hsa-let-7f-5p, hsa-let-7g-5p, hsa-let-7i-5p, hsa-miR-1-3p, hsa-miR-101-3p, hsa-miR-103a-3p, hsa-miR-106a-5p, hsa-miR-106b-5p, hsa-miR-107, hsa-miR-10b-3p, hsa-miR-1197, hsa-miR-122-3p, hsa-miR-122-5p, hsa-miR-1224-5p, hsa-miR-1225-5p, hsa-miR-1227-5p, hsa-miR-1229-3p,
hsa-miR-1233-5p, hsa-miR-1236-3p, hsa-miR-1238-3p, hsa-miR-124-3p, hsa-miR-1247-3p, hsa-miR-1250-3p, hsa-miR-1252-3p, hsa-miR-1253, hsa-miR-125a-3p, hsa-miR-125a-5p, hsa-miR-125b-5p, hsa-miR-126-5p, hsa-miR-1264, hsa-miR-1271-3p, hsa-miR-1271-5p, hsa-miR-1273h-5p, hsa-miR-1277-5p, hsa-miR-1278, hsa-miR-128-1-5p, hsa-miR-128-2-5p, hsa-miR-1288-3p, hsa-miR-1289, hsa-miR-129-1-3p, hsa-miR-129-2-3p, hsa-miR-129-5p,
hsa-miR-1301-3p, hsa-miR-1304-3p, hsa-miR-1305, hsa-miR-1307-3p, hsa-miR-130a-5p, hsa-miR-130b-5p, hsa-miR-1324, hsa-miR-133a-5p, hsa-miR-133b, hsa-miR-1343-3p, hsa-miR-135a-5p, hsa-miR-135b-5p, hsa-miR-138-2-3p, hsa-miR-138-5p, hsa-miR-141-3p, hsa-miR-141-5p, hsa-miR-142-3p, hsa-miR-142-5p, hsa-miR-1468-3p, hsa-miR-1468-5p, hsa-miR-146a-5p, hsa-miR-146b-5p, hsa-miR-1470, hsa-miR-147a, hsa-miR-149-3p,
hsa-miR-153-5p, hsa-miR-155-5p, hsa-miR-16-5p, hsa-miR-17-3p, hsa-miR-17-5p, hsa-miR-181d-3p, hsa-miR-182-5p, hsa-miR-185-3p, hsa-miR-185-5p, hsa-miR-18a-3p, hsa-miR-1908-5p, hsa-miR-1909-3p, hsa-miR-190a-3p, hsa-miR-1911-5p, hsa-miR-1914-5p, hsa-miR-192-5p, hsa-miR-193a-3p, hsa-miR-193b-3p, hsa-miR-196a-5p, hsa-miR-197-3p, hsa-miR-19a-3p, hsa-miR-19b-3p, hsa-miR-200a-3p, hsa-miR-200b-3p, hsa-miR-200b-5p,
hsa-miR-200c-3p, hsa-miR-202-3p, hsa-miR-203a-3p, hsa-miR-203a-5p, hsa-miR-203b-3p, hsa-miR-204-5p, hsa-miR-2053, hsa-miR-2054, hsa-miR-208a-5p, hsa-miR-208b-5p, hsa-miR-20a-5p, hsa-miR-20b-5p, hsa-miR-211-5p, hsa-miR-2114-5p, hsa-miR-214-3p, hsa-miR-214-5p, hsa-miR-215-5p, hsa-miR-216b-3p, hsa-miR-218-2-3p, hsa-miR-218-5p, hsa-miR-221-3p, hsa-miR-222-5p, hsa-miR-223-3p, hsa-miR-223-5p, hsa-miR-2276-3p,
hsa-miR-2276-5p, hsa-miR-2278, hsa-miR-23a-3p, hsa-miR-23b-3p, hsa-miR-23c, hsa-miR-24-3p, hsa-miR-2467-3p, hsa-miR-25-3p, hsa-miR-2681-5p, hsa-miR-27a-3p, hsa-miR-27b-3p, hsa-miR-28-5p, hsa-miR-29b-3p, hsa-miR-300, hsa-miR-302f, hsa-miR-3064-3p, hsa-miR-3074-5p, hsa-miR-30a-5p, hsa-miR-30b-3p, hsa-miR-30b-5p, hsa-miR-30c-1-3p, hsa-miR-30c-2-3p, hsa-miR-30c-5p, hsa-miR-30d-5p, hsa-miR-30e-5p,
hsa-miR-31-3p, hsa-miR-31-5p, hsa-miR-3122, hsa-miR-3124-3p, hsa-miR-3135b, hsa-miR-3139, hsa-miR-3145-3p, hsa-miR-3154, hsa-miR-3158-5p, hsa-miR-3179, hsa-miR-3180-5p, hsa-miR-3182, hsa-miR-3183, hsa-miR-3187-3p, hsa-miR-3198, hsa-miR-3199, hsa-miR-32-5p, hsa-miR-3202, hsa-miR-320a-3p, hsa-miR-320b, hsa-miR-320c, hsa-miR-320d, hsa-miR-320e, hsa-miR-323a-3p, hsa-miR-329-3p,
hsa-miR-330-3p, hsa-miR-331-3p, hsa-miR-331-5p, hsa-miR-335-5p, hsa-miR-338-3p, hsa-miR-33a-5p, hsa-miR-33b-5p, hsa-miR-340-5p, hsa-miR-345-3p, hsa-miR-34a-5p, hsa-miR-34c-5p, hsa-miR-3529-3p, hsa-miR-3609, hsa-miR-361-3p, hsa-miR-361-5p, hsa-miR-3613-3p, hsa-miR-3617-3p, hsa-miR-3619-5p, hsa-miR-362-3p, hsa-miR-3620-3p, hsa-miR-3622b-5p, hsa-miR-3646, hsa-miR-3659, hsa-miR-365a-5p, hsa-miR-365b-5p,
hsa-miR-3662, hsa-miR-3663-3p, hsa-miR-3667-3p, hsa-miR-3672, hsa-miR-3678-3p, hsa-miR-3679-3p, hsa-miR-3680-3p, hsa-miR-3689a-3p, hsa-miR-3689b-3p, hsa-miR-3689c, hsa-miR-3690, hsa-miR-370-3p, hsa-miR-3714, hsa-miR-374a-3p, hsa-miR-374b-5p, hsa-miR-375-3p, hsa-miR-381-3p, hsa-miR-383-3p, hsa-miR-3913-3p, hsa-miR-3913-5p, hsa-miR-3926, hsa-miR-3927-5p, hsa-miR-3934-3p, hsa-miR-3934-5p, hsa-miR-3936,
hsa-miR-3937, hsa-miR-3941, hsa-miR-3973, hsa-miR-421, hsa-miR-4254, hsa-miR-4266, hsa-miR-4267, hsa-miR-4268, hsa-miR-4279, hsa-miR-4284, hsa-miR-4286, hsa-miR-4287, hsa-miR-4289, hsa-miR-4291, hsa-miR-4292, hsa-miR-4294, hsa-miR-4301, hsa-miR-4303, hsa-miR-4309, hsa-miR-431-5p, hsa-miR-4319, hsa-miR-4330, hsa-miR-4418, hsa-miR-4429, hsa-miR-4433a-3p,
hsa-miR-4433b-3p, hsa-miR-4434, hsa-miR-4446-3p, hsa-miR-4446-5p, hsa-miR-4448, hsa-miR-4456, hsa-miR-4458, hsa-miR-4469, hsa-miR-4470, hsa-miR-4476, hsa-miR-4477a, hsa-miR-4482-3p, hsa-miR-4490, hsa-miR-4496, hsa-miR-449a, hsa-miR-449b-5p, hsa-miR-4500, hsa-miR-4505, hsa-miR-4506, hsa-miR-450a-1-3p, hsa-miR-450b-5p, hsa-miR-4511, hsa-miR-4516, hsa-miR-4517, hsa-miR-4519,
hsa-miR-452-5p, hsa-miR-4520-2-3p, hsa-miR-4520-3p, hsa-miR-4524b-3p, hsa-miR-4529-5p, hsa-miR-4530, hsa-miR-4534, hsa-miR-455-3p, hsa-miR-4633-3p, hsa-miR-4635, hsa-miR-4638-5p, hsa-miR-4640-5p, hsa-miR-4643, hsa-miR-4656, hsa-miR-4658, hsa-miR-4659a-3p, hsa-miR-4659b-3p, hsa-miR-4666a-3p, hsa-miR-4667-3p, hsa-miR-4675, hsa-miR-4676-3p, hsa-miR-4682, hsa-miR-4685-3p, hsa-miR-4687-3p, hsa-miR-4691-5p,
hsa-miR-4693-3p, hsa-miR-4695-5p, hsa-miR-4699-3p, hsa-miR-4706, hsa-miR-4711-3p, hsa-miR-4713-5p, hsa-miR-4721, hsa-miR-4722-3p, hsa-miR-4722-5p, hsa-miR-4723-3p, hsa-miR-4725-5p, hsa-miR-4726-5p, hsa-miR-4728-5p, hsa-miR-4732-3p, hsa-miR-4740-3p, hsa-miR-4741, hsa-miR-4743-5p, hsa-miR-4747-5p, hsa-miR-4749-5p, hsa-miR-4751, hsa-miR-4753-3p, hsa-miR-4753-5p, hsa-miR-4754, hsa-miR-4755-3p, hsa-miR-4755-5p,
hsa-miR-4760-3p, hsa-miR-4760-5p, hsa-miR-4765, hsa-miR-4766-5p, hsa-miR-4768-3p, hsa-miR-4768-5p, hsa-miR-4775, hsa-miR-4778-3p, hsa-miR-4779, hsa-miR-4789-3p, hsa-miR-4793-5p, hsa-miR-4796-3p, hsa-miR-483-3p, hsa-miR-483-5p, hsa-miR-484, hsa-miR-485-5p, hsa-miR-486-3p, hsa-miR-490-3p, hsa-miR-5003-5p, hsa-miR-5004-5p, hsa-miR-5006-3p, hsa-miR-5008-3p, hsa-miR-5011-5p, hsa-miR-504-3p, hsa-miR-504-5p,
hsa-miR-5047, hsa-miR-507, hsa-miR-5088-3p, hsa-miR-5088-5p, hsa-miR-509-3-5p, hsa-miR-509-5p, hsa-miR-511-5p, hsa-miR-513a-5p, hsa-miR-514a-3p, hsa-miR-514b-3p, hsa-miR-5193, hsa-miR-5196-3p, hsa-miR-5196-5p, hsa-miR-5197-3p, hsa-miR-519a-3p, hsa-miR-519b-3p, hsa-miR-519c-3p, hsa-miR-519d-3p, hsa-miR-520a-5p, hsa-miR-520g-3p, hsa-miR-520h, hsa-miR-525-5p, hsa-miR-526b-3p, hsa-miR-526b-5p, hsa-miR-541-3p,
hsa-miR-544b, hsa-miR-548ac, hsa-miR-548ae-3p, hsa-miR-548ah-3p, hsa-miR-548ah-5p, hsa-miR-548aj-3p, hsa-miR-548aj-5p, hsa-miR-548am-3p, hsa-miR-548aq-3p, hsa-miR-548aw, hsa-miR-548bb-3p, hsa-miR-548c-3p, hsa-miR-548d-3p, hsa-miR-548f-5p, hsa-miR-548g-5p, hsa-miR-548h-3p, hsa-miR-548j-3p, hsa-miR-548n, hsa-miR-548q, hsa-miR-548x-3p, hsa-miR-548x-5p, hsa-miR-548z, hsa-miR-550a-3-5p, hsa-miR-550a-5p, hsa-miR-557,
hsa-miR-558, hsa-miR-5583-3p, hsa-miR-5588-3p, hsa-miR-5590-3p, hsa-miR-5681a, hsa-miR-5693, hsa-miR-5696, hsa-miR-570-3p, hsa-miR-5703, hsa-miR-574-5p, hsa-miR-577, hsa-miR-5787, hsa-miR-579-3p, hsa-miR-580-3p, hsa-miR-581, hsa-miR-589-3p, hsa-miR-590-3p, hsa-miR-592, hsa-miR-595, hsa-miR-597-5p, hsa-miR-603, hsa-miR-605-3p, hsa-miR-607, hsa-miR-6077, hsa-miR-6083,
hsa-miR-6085, hsa-miR-6089, hsa-miR-6132, hsa-miR-615-3p, hsa-miR-6165, hsa-miR-627-3p, hsa-miR-628-5p, hsa-miR-629-3p, hsa-miR-635, hsa-miR-642a-3p, hsa-miR-642a-5p, hsa-miR-642b-3p, hsa-miR-646, hsa-miR-6499-3p, hsa-miR-6500-5p, hsa-miR-6507-3p, hsa-miR-6507-5p, hsa-miR-6508-3p, hsa-miR-6509-5p, hsa-miR-6511a-3p, hsa-miR-6511b-3p, hsa-miR-6513-5p, hsa-miR-6514-3p, hsa-miR-6514-5p, hsa-miR-6515-3p,
hsa-miR-6516-5p, hsa-miR-654-5p, hsa-miR-656-3p, hsa-miR-660-3p, hsa-miR-663a, hsa-miR-664a-3p, hsa-miR-664b-3p, hsa-miR-670-3p, hsa-miR-670-5p, hsa-miR-6716-5p, hsa-miR-6722-3p, hsa-miR-6722-5p, hsa-miR-6727-3p, hsa-miR-6731-5p, hsa-miR-6733-3p, hsa-miR-6734-3p, hsa-miR-6736-3p, hsa-miR-6737-3p, hsa-miR-6741-3p, hsa-miR-6749-3p, hsa-miR-6752-3p, hsa-miR-6757-3p, hsa-miR-6760-5p, hsa-miR-6762-5p, hsa-miR-6768-3p,
hsa-miR-6768-5p, hsa-miR-6769a-5p, hsa-miR-6769b-3p, hsa-miR-6769b-5p, hsa-miR-6770-5p, hsa-miR-6771-3p, hsa-miR-6772-3p, hsa-miR-6774-5p, hsa-miR-6777-5p, hsa-miR-6778-5p, hsa-miR-6779-5p, hsa-miR-6780a-5p, hsa-miR-6783-3p, hsa-miR-6784-3p, hsa-miR-6785-5p, hsa-miR-6787-5p, hsa-miR-6788-5p, hsa-miR-6790-5p, hsa-miR-6791-5p, hsa-miR-6792-3p, hsa-miR-6799-5p, hsa-miR-6800-3p, hsa-miR-6808-5p, hsa-miR-6809-3p, hsa-miR-6811-3p,
hsa-miR-6812-3p, hsa-miR-6813-5p, hsa-miR-6816-3p, hsa-miR-6817-3p, hsa-miR-6818-5p, hsa-miR-6830-3p, hsa-miR-6832-3p, hsa-miR-6833-3p, hsa-miR-6834-3p, hsa-miR-6836-5p, hsa-miR-6845-3p, hsa-miR-6845-5p, hsa-miR-6847-5p, hsa-miR-6852-5p, hsa-miR-6862-3p, hsa-miR-6864-3p, hsa-miR-6867-3p, hsa-miR-6867-5p, hsa-miR-6869-5p, hsa-miR-6873-3p, hsa-miR-6876-5p, hsa-miR-6877-5p, hsa-miR-6878-3p, hsa-miR-6878-5p, hsa-miR-6881-5p,
hsa-miR-6883-5p, hsa-miR-6884-5p, hsa-miR-6889-5p, hsa-miR-6890-3p, hsa-miR-6892-3p, hsa-miR-6893-3p, hsa-miR-6893-5p, hsa-miR-7-5p, hsa-miR-708-5p, hsa-miR-7106-5p, hsa-miR-7110-3p, hsa-miR-7113-3p, hsa-miR-7152-5p, hsa-miR-7156-3p, hsa-miR-7157-3p, hsa-miR-7158-3p, hsa-miR-7159-3p, hsa-miR-7162-3p, hsa-miR-7515, hsa-miR-761, hsa-miR-764, hsa-miR-7702, hsa-miR-7844-5p, hsa-miR-7849-3p, hsa-miR-7977,
hsa-miR-8052, hsa-miR-8055, hsa-miR-8061, hsa-miR-8064, hsa-miR-8068, hsa-miR-8082, hsa-miR-8085, hsa-miR-8485, hsa-miR-873-5p, hsa-miR-877-3p, hsa-miR-887-5p, hsa-miR-892c-3p, hsa-miR-892c-5p, hsa-miR-922, hsa-miR-924, hsa-miR-92a-2-5p, hsa-miR-92a-3p, hsa-miR-92b-3p, hsa-miR-92b-5p, hsa-miR-93-5p, hsa-miR-940, hsa-miR-96-5p, hsa-miR-98-3p, hsa-miR-98-5p

microRNA set: negative chemotaxis (GO:0050919)
